Organism: Homo sapiens
Source: Rat Genome Database disease ontology annotations
Evidence codes: EXP inferred from experiment; IAGP association of genotype and phenotype; IMP mutant phenotype; ISO sequence orthology

Genes annotated directly (13):
- ADGRB1 (adhesion G protein-coupled receptor B1): IAGP from ClinVar PMID:25741868
- AFG3L2 (AFG3 like matrix AAA peptidase subunit 2): IAGP from ClinVar PMID:25741868
- ARID1B (AT-rich interaction domain 1B): IAGP from ClinVar
- CHD7 (chromodomain helicase DNA binding protein 7): IAGP from ClinVar
- CTLA4 (cytotoxic T-lymphocyte associated protein 4): treatment, IMP PMID:16710025
- IL10 (interleukin 10): EXP from CTD PMID:17574631
- IL1A (interleukin 1 alpha): ISO PMID:8144001
- IL1B (interleukin 1 beta): ISO PMID:8144001
- ITGB2 (integrin subunit beta 2): IAGP PMID:18675632
- KLKB1 (kallikrein B1): ISO PMID:9783057
- KRAS (KRas proto-oncogene, GTPase): IAGP from ClinVar PMID:20147967
- MVK (mevalonate kinase): IAGP from ClinVar PMID:10369261
- NLRC4 (NLR family CARD domain containing 4): EXP from CTD PMID:25217960

Further genes annotated to more specific terms (47):
- ABCB1 (ATP binding cassette subfamily B member 1)
- ACADM (acyl-CoA dehydrogenase medium chain)
- AKR1A1 (aldo-keto reductase family 1 member A1)
- ALDH2 (aldehyde dehydrogenase 2 family member)
- BECN1 (beclin 1)
- BNIP3 (BCL2 interacting protein 3)
- CD14 (CD14 molecule)
- CD40 (CD40 molecule)
- CD40LG (CD40 ligand)
- CRYL1 (crystallin lambda 1)
- DKC1 (dyskerin pseudouridine synthase 1)
- EGF (epidermal growth factor)
- ENO1 (enolase 1)
- HBEGF (heparin binding EGF like growth factor)
- HSPA9 (heat shock protein family A (Hsp70) member 9)
- IKBKG (inhibitor of nuclear factor kappa B kinase regulatory subunit gamma)
- IL10RB (interleukin 10 receptor subunit beta)
- IL18 (interleukin 18)
- IL23A (interleukin 23 subunit alpha)
- IL33 (interleukin 33)
- IL6 (interleukin 6)
- LGALS2 (galectin 2)
- LTF (lactotransferrin)
- MAP3K5 (mitogen-activated protein kinase kinase kinase 5)
- MUC2 (mucin 2, oligomeric mucus/gel-forming)
- NOD2 (nucleotide binding oligomerization domain containing 2)
- NOS2 (nitric oxide synthase 2)
- NOS3 (nitric oxide synthase 3)
- OAT (ornithine aminotransferase)
- PARK7 (Parkinsonism associated deglycase)
- PARP1 (poly(ADP-ribose) polymerase 1)
- PLAUR (plasminogen activator, urokinase receptor)
- PTAFR (platelet activating factor receptor)
- SNAI3 (snail family transcriptional repressor 3)
- SOD2 (superoxide dismutase 2)
- SORD (sorbitol dehydrogenase)
- TJP1 (tight junction protein 1)
- TLR1 (toll like receptor 1)
- TLR2 (toll like receptor 2)
- TLR3 (toll like receptor 3)
- TLR4 (toll like receptor 4)
- TLR5 (toll like receptor 5)
- TLR6 (toll like receptor 6)
- TLR7 (toll like receptor 7)
- TLR9 (toll like receptor 9)
- TNF (tumor necrosis factor)
- TUBB (tubulin beta class I)

Disease: Enterocolitis
Inflammation of the MUCOSA of both the SMALL INTESTINE and the LARGE INTESTINE. Etiology includes ISCHEMIA, infections, allergic, and immune responses.
Identifier: DOID:9002805
Synonyms: enterocolitides
Parent terms: is a gastroenteritis; is a intestinal disease
Child terms with annotated genes: Clostridium difficile colitis (2); perinatal necrotizing enterocolitis (46); Neutropenic Enterocolitis (1); Cataracts, Hearing Impairment, Nephrotic Syndrome, and Enterocolitis (1); Autoinflammation with Infantile Enterocolitis (1)
